TG(20:3n6/15:0/18:3(9Z,12Z,15Z))
Homo sapiens, Harmonizome dataset HMDB Metabolites of Enzymes

Link: http://www.hmdb.ca/metabolites/HMDB53670
Set type: metabolite
Association: protein-metabolite associations by manual literature curation
Measurement: association by literature curation

Genes (34):
APOA1 APOA4 APOA5 APOB APOC3 APOE CD36 CEL CES1 CETP CPT1A CPT1B CPT2 DGAT1 DGAT2 LIPA LIPC LIPE LIPF LIPG LPL MGLL MOGAT1 MOGAT2 MOGAT3
MTTP P4HB PLB1 PNLIP PNLIPRP1 PNLIPRP2 PNPLA3 PNPLA4 SLC27A1
